Gene set: regulation of mitotic cytokinesis (GO:1902412)
Species: Caenorhabditis elegans
Database: WormEnrichr library GO Biological Process AutoRIF Predicted zscore
Set type: genes predicted for the term from their co-expression with genes already linked to it

Genes (200):
mcm-10, D1044.6, nemp-1, F26G5.1, trcs-2, Y24F12A.1, pgap-1, puf-7, mip-1, rad-54.L, mes-1, ZK616.5, pie-1, gex-5, atx-3, hcp-1, C50B6.3, puf-5, rnp-8, oops-1, asfl-1, Y43E12A.3, era-1, R119.1, wee-1.3,
gras-1, syp-5, cey-2, lotr-1, trcs-1, klc-1, npp-9, ari-1.4, scc-1, ergo-1, mina-1, mbtr-1, C16C8.12, H31G24.3, pup-2, dsb-1, zif-1, marc-3, alg-5, hpo-40, F30F8.1, cpg-1, sumv-1, mex-6, cye-1,
act-2, dgtr-1, dvc-1, tcab-1, cdc-25.1, T05F1.2, meg-4, brf-1, F31F6.2, gon-14, inx-14, C50E3.5, tbp-1, skr-17, F26A1.1, rmh-1, ced-3, Y18D10A.11, cyb-2.1, F23D12.2, hrde-1, dsb-2, F41G3.6, ima-2, rcor-1,
cyk-4, zipt-7.1, wdr-5.3, dut-1, lin-54, cey-3, R04D3.3, T24D1.2, ima-1, mip-2, fem-3, T22D1.5, usip-1, tim-1, tdpt-1, smc-6, meg-1, ptr-2, F52B5.2, icp-1, hop-1, mcm-7, T12C9.7, dnj-5, ufd-3,
hsr-9, pash-1, glp-1, gldi-5, W06B4.1, czw-1, cyb-2.2, abi-1, pos-1, daz-1, F46B6.5, sun-1, C08F8.3, ect-2, ifet-1, plk-1, rad-51, tbc-2, F56C9.6, C27D9.1, K09E3.7, rif-1.1, cgh-1, nos-1, isw-1,
puf-6, meg-3, spn-4, F48A11.4, wago-1, ubxn-6, meg-2, orc-4, har-2, rsa-2, hpr-17, nasp-2, T07C4.3, K12D12.5, dnsn-1, rga-3, F02E8.4, ent-5, F07H5.10, bath-42, dscc-1, picc-1, tsp-12, lex-1, gld-3,
bath-30, B0261.7, mex-1, fsn-1, pold-1, memi-3, zyg-11, H04D03.2, klp-19, F56C9.3, cpb-3, rpt-1, egg-3, snpc-1.2, cbd-1, gla-3, sqv-5, puf-3, mcm-2, nefr-1, mex-5, cpna-3, inx-22, C27C12.3, memi-1,
Y14H12B.2, air-1, orc-1, mut-7, W05F2.6, cdc-48.1, ulp-2, T13F2.6, ntl-2.2, F40F8.11, daf-18, oma-2, xnd-1, gyg-2, zwl-1, W03C9.2, R07B7.2, gpd-1, mre-11, spd-2, memi-2, samp-1, npp-10, puf-11, deps-1
